# negative regulation of dendritic spine morphogenesis

Organism: Sus scrofa
Source: Gene Ontology annotations
Aspect: biological process
Evidence codes: IEA electronic annotation; ISS sequence or structural similarity

Any process that decreases the rate, frequency, or extent of dendritic spine morphogenesis, the process in which the anatomical structures of a dendritic spine are generated and organized. A dendritic spine is a protrusion from a dendrite and a specialized subcellular compartment involved in synaptic transmission.

Genes annotated directly (2):
- EFNA1 (ephrin A1): involved in, ISS
- NLGN1 (neuroligin 1): involved in, IEA

Identifier: GO:0061002
Parent terms: is a negative regulation of neuron projection development; is a negative regulation of dendritic spine development; is a regulation of dendritic spine morphogenesis
Regulates: negatively regulates dendritic spine morphogenesis
